gastrointestinal system disease
Homo sapiens, Alliance of Genome Resources disease annotations

A disease of anatomical entity that is located in the gastrointestinal tract.

Identifier: DOID:77
Synonyms: alimentary system disease; Cholera Infantum; digestive system disease; digestive system diseases; digestive system disorder; Functional Gastrointestinal Disorder
Parent terms: is a disease of anatomical entity
Child terms with annotated genes: autoimmune disease of gastrointestinal tract (155); autosomal recessive cutis laxa type IC (1); diarrhea (32); gastroenteritis (271); pancreas disease (659); hepatobiliary disease (1270); mouth disease (515); intestinal disease (1060); appendix disease (2); esophageal disease (237); stomach disease (364); Gastrointestinal Motility Disorders (18); Digestive System Abnormalities (111); Digestive System Neoplasms (1266); Peritoneal Diseases (25); Gastrointestinal Neoplasms (1158); Digestive System Fistula (14); Gastrointestinal defects and immunodeficiency syndrome (1)
Further genes annotated only to more specific terms: 2391
Evidence codes: IAGP association of genotype and phenotype; IDA direct assay; IEA electronic annotation; IEP expression pattern; IGI genetic interaction; IMP mutant phenotype

Associated genes (54):
- MECP2 (methyl-CpG binding protein 2): implicated, IAGP PMID:22331013
- EPHB2 (EPH receptor B2): marker via orthology, IEA based on Ephb2 (Rno)
- VCAM1 (vascular cell adhesion molecule 1): implicated, IAGP PMID:11361181
- MSH3 (mutS homolog 3): implicated, IAGP PMID:9401011
- GDNF (glial cell derived neurotrophic factor): marker via orthology, IEA based on Gdnf (Rno)
- DNMT1 (DNA methyltransferase 1): marker via orthology, IEA based on Dnmt1 (Rno)
- VWF (von Willebrand factor): marker via orthology, IEA based on Vwf (Rno)
- EDN1 (endothelin 1): marker via orthology, IEA based on Edn1 (Rno)
- HDAC8 (histone deacetylase 8): marker, IEP PMID:16771768
- CXCR4 (C-X-C motif chemokine receptor 4): implicated, IMP PMID:15994964
- SLCO1B3 (solute carrier organic anion transporter family member 1B3): marker, IEP PMID:25611302
- CYP2C19 (cytochrome P450 family 2 subfamily C member 19): implicated, IAGP PMID:25605208
- GLI2 (GLI family zinc finger 2): marker via orthology, IEA based on Gli2 (Rno) | marker, IEP PMID:20146882
- SERPINE1 (serpin family E member 1): marker, IEP PMID:25530106
- APC (APC regulator of Wnt signaling pathway): implicated, IAGP PMID:9369932
- MSH6 (mutS homolog 6): implicated, IAGP PMID:9401011
- SLC11A1 (solute carrier family 11 member 1): implicated, IGI PMID:29635781
- F3 (coagulation factor III, tissue factor): marker via orthology, IEA based on F3 (Rno)
- F10 (coagulation factor X): marker via orthology, IEA based on F10 (Rno)
- COL3A1 (collagen type III alpha 1 chain): marker via orthology, IEA based on Col3a1 (Rno)
- HES1 (hes family bHLH transcription factor 1): marker via orthology, IEA based on Hes1 (Rno)
- SLC26A9 (solute carrier family 26 member 9): implicated, IGI PMID:29635781
- XDH (xanthine dehydrogenase): implicated via orthology, IEA based on Xdh (Rno)
- SERPINH1 (serpin family H member 1): marker via orthology, IEA based on Serpinh1 (Rno) | implicated via orthology, IEA based on Serpinh1 (Rno)
- TGFB1 (transforming growth factor beta 1): marker via orthology, IEA based on Tgfb1 (Rno)
- RUNX3 (RUNX family transcription factor 3): implicated, IDA PMID:15471559
- CFTR (CF transmembrane conductance regulator): implicated, IGI PMID:29635781
- NPSR1 (neuropeptide S receptor 1): implicated, IAGP PMID:25091462
- F5 (coagulation factor V): marker via orthology, IEA based on F5 (Rno)
- SHH (sonic hedgehog signaling molecule): marker, IEP PMID:20146882 | implicated, IDA PMID:25148746 | marker via orthology, IEA based on Shh (Rno)
- CYP1A1 (cytochrome P450 family 1 subfamily A member 1): implicated, IAGP PMID:19168589
- MIR17 (microRNA 17): marker, IEP PMID:30598338
- SERPINC1 (serpin family C member 1): implicated, IDA PMID:18458955
- SLC6A14 (solute carrier family 6 member 14): implicated, IGI PMID:29635781
- HOXD13 (homeobox D13): marker via orthology, IEA based on Hoxd13 (Rno)
- ERCC1 (ERCC excision repair 1, endonuclease non-catalytic subunit): marker, IEP PMID:20461087
- NOTCH1 (notch receptor 1): implicated via orthology, IEA based on Notch1 (Rno)
- CCN2 (cellular communication network factor 2): marker via orthology, IEA based on Ccn2 (Rno)
- TNFAIP6 (TNF alpha induced protein 6): implicated via orthology, IEA based on Tnfaip6 (Rno)
- CFD (complement factor D): marker via orthology, IEA based on Cfd (Rno)
- KIT (KIT proto-oncogene, receptor tyrosine kinase): implicated, IAGP PMID:9697690
- IGF2 (insulin like growth factor 2): marker, IEP PMID:16477536
- FGFR2 (fibroblast growth factor receptor 2): marker via orthology, IEA based on Fgfr2 (Rno)
- BMP4 (bone morphogenetic protein 4): marker, IEP PMID:20146882 | marker via orthology, IEA based on Bmp4 (Rno)
- GLI3 (GLI family zinc finger 3): marker via orthology, IEA based on Gli3 (Rno)
- PLA2G4A (phospholipase A2 group IVA): implicated, IAGP
- XBP1 (X-box binding protein 1): marker via orthology, IEA based on Xbp1 (Rno)
- ACE (angiotensin I converting enzyme): implicated via orthology, IEA based on Ace (Rno)
- SLC9A3 (solute carrier family 9 member A3): implicated, IGI PMID:29635781
- HOXA13 (homeobox A13): marker via orthology, IEA based on Hoxa13 (Rno)
- CD44 (CD44 molecule (IN blood group)): marker, IEP PMID:18091389
- ERN1 (endoplasmic reticulum to nucleus signaling 1): implicated via orthology, IEA based on Ern1 (Rno)
- AGER (advanced glycosylation end-product specific receptor): implicated via orthology, IEA based on Ager (Rno)
- TF (transferrin): implicated, IDA PMID:23055815
